GO term: positive regulation of translation
Species: Sus scrofa
Database: Gene Ontology annotations
Description: Any process that activates or increases the frequency, rate or extent of the chemical reactions and pathways resulting in the formation of proteins by the translation of mRNA or circRNA.
Identifier: GO:0045727
Synonyms: positive regulation of protein anabolism; positive regulation of protein biosynthesis; positive regulation of protein biosynthetic process; positive regulation of protein formation; positive regulation of protein synthesis; up regulation of protein biosynthetic process
Parent terms: is a regulation of translation; is a positive regulation of gene expression; is a positive regulation of protein metabolic process
Regulates: positively regulates translation
Child terms with annotated genes: positive regulation of translation in response to stress (5); positive regulation of translational elongation (2); positive regulation of translational termination (2); positive regulation of translational initiation (17); positive regulation of mitochondrial translation (13); positive regulation of cytoplasmic translation (14)
Aspect: biological process
Evidence codes: IBA biological aspect of ancestor; IEA electronic annotation; IMP mutant phenotype; ISS sequence or structural similarity

Genes annotated directly (2):
- ABCF1 (ATP binding cassette subfamily F member 1): involved in, ISS
- AURKA (aurora kinase A): involved in, IMP (part of oocyte; has input CCNB1; part of oocyte; has input CCNB2; part of oocyte) PMID:18614302

Genes annotated directly: involved in, IEA (35):
- BCL3 (BCL3 transcription coactivator)
- CSDE1 (cold shock domain containing E1)
- CTIF (cap binding complex dependent translation initiation factor)
- DDX3X (DEAD-box helicase 3 X-linked)
- EEF2 (eukaryotic translation elongation factor 2)
- EIF2B5 (eukaryotic translation initiation factor 2B subunit epsilon)
- EIF4A3 (eukaryotic translation initiation factor 4A3)
- ERBB2 (erb-b2 receptor tyrosine kinase 2)
- HNRNPD (heterogeneous nuclear ribonucleoprotein D)
- IL6 (interleukin 6)
- KRT17
- LARP4 (La ribonucleoprotein 4)
- LARP4B (La ribonucleoprotein 4B)
- METTL3 (methyltransferase 3, N6-adenosine-methyltransferase complex catalytic subunit)
- MIF4GD (MIF4G domain containing)
- MTOR (mechanistic target of rapamycin kinase)
- NAT10 (N-acetyltransferase 10)
- NIBAN1 (niban apoptosis regulator 1)
- NSUN5 (NOP2/Sun RNA methyltransferase 5)
- OGT (O-linked N-acetylglucosamine (GlcNAc) transferase)
- PCIF1 (phosphorylated CTD interacting factor 1)
- PINK1 (PTEN induced kinase 1)
- PLD1 (phospholipase D1)
- PLXNB2 (plexin B2)
- POLDIP3 (DNA polymerase delta interacting protein 3)
- PRKDC (protein kinase, DNA-activated, catalytic subunit)
- PYM1 (PYM homolog 1, exon junction complex associated factor)
- RPL26 (ribosomal protein L26)
- RPS27L (ribosomal protein S27 like)
- RPS4X (ribosomal protein S4 X-linked)
- RPS6KB1 (ribosomal protein S6 kinase B1)
- TENT5B (terminal nucleotidyltransferase 5B)
- THBS1 (thrombospondin 1)
- YTHDF3 (YTH N6-methyladenosine RNA binding protein F3)
- ZCCHC4 (zinc finger CCHC-type containing 4)

Genes annotated directly: involved in, IBA (4):
- FXR2 (FMR1 autosomal homolog 2)
- LARP1B (La ribonucleoprotein 1B)
- RPL5 (ribosomal protein L5)
- SSB (small RNA binding exonuclease protection factor La)

Genes annotated directly: involved in, IBA; IEA (6):
- FMR1 (Fragile X messenger ribonucleoprotein 1)
- FXR1 (FMR1 autosomal homolog 1)
- GUF1 (GTP binding elongation factor GUF1)
- PRR16 (proline rich 16)
- UPF3A (UPF3A regulator of nonsense mediated mRNA decay)
- UPF3B (UPF3B regulator of nonsense mediated mRNA decay)

Further genes annotated to more specific terms (40):
A0A5G2R965, BOLL, CNBP, COA3, DHX29, DHX9, DNAJC3, EIF2B2, EIF4G1, EIF5A2, FASTKD3, HABP4, IGF2BP1, JMJD4, LOC102165761, MPV17L2, NCK1, NFAT5, NGRN, NPM1, PABPC1, PAIP1, PIWIL2, PKM, PKP1,
PPP1R15A, PRRC2A, RMND1, RPS6KB2, RPUSD3, RPUSD4, SLC6A6, TACO1, TRUB2, UHMK1, UQCC2, USP16, YBX1, YTHDF2, ZCCHC13
